positive regulation of antigen receptor-mediated signaling pathway
Homo sapiens, Harmonizome dataset GO Biological Process Annotations

Any process that activates or increases the frequency, rate or extent of signaling pathways initiated by the cross-linking of an antigen receptor on a B- or T cell. (Gene Ontology, GO_0050857)

Link: http://amigo.geneontology.org/amigo/term/GO:0050857
Set type: biological process
Association: gene-biological process associations from curated gene annotations
Measurement: association by literature curation

Genes (13):
- ADA (adenosine deaminase)
- CCR7 (C-C motif chemokine receptor 7)
- CMTM3 (CKLF like MARVEL transmembrane domain containing 3)
- KCNN4 (potassium calcium-activated channel subfamily N member 4)
- LCK (LCK proto-oncogene, Src family tyrosine kinase)
- LYN (LYN proto-oncogene, Src family tyrosine kinase)
- NFAM1 (NFAT activating protein with ITAM motif 1)
- PRKCB (protein kinase C beta)
- PRKCH (protein kinase C eta)
- PRKD2 (protein kinase D2)
- PTPRC (protein tyrosine phosphatase receptor type C)
- TESPA1 (thymocyte expressed, positive selection associated 1)
- TRAT1 (T cell receptor associated transmembrane adaptor 1)
